Congenital infectious disease
Homo sapiens, DisGeNET, all sources

UMLS: C0275544
Class: Disease or Syndrome

Score below 0.1, mostly text-mined (29):
IL6 RNASET2 TREX1 ABCA4 CA1 COL2A1 CRP CSF2 CBLIF GJB2 HSPA4 IL1B CXCL8 KLRC2 LAMC2 LRP2 CD46 MMP2 ENPP1 S100A10 TLR2 TLR4 UBE2B ADAM12 LILRB1
MCF2L TLR9 RMND1 FLVCR2
